Organism: Homo sapiens
Source: Human Phenotype Ontology gene annotations

Genes with this phenotype in their diseases (1):
- GALT (galactose-1-phosphate uridylyltransferase): classic galactosemia (OMIM:230400)

Phenotype: Increased level of galactonate in red blood cells
An increase in the level of galactonate in the red blood cells.
Identifier: HP:0410063
Synonyms: Increased level of galactonate in erythrocytes; Increased level of galactonate in RBCs
Parent terms: is a Abnormal circulating carboxylic acid concentration
